Organism: Homo sapiens
Source: miEAA, miRPathDB WikiPathways mature

microRNAs (6):
- hsa-miR-1247-5p
- hsa-miR-1269a
- hsa-miR-1269b
- hsa-miR-335-5p
- hsa-miR-4529-3p
- hsa-miR-6812-3p

microRNA set: GPCRs Class A Rhodopsin-like
